Organism: Xenopus laevis
Source: Gene Ontology annotations
Aspect: cellular component
Evidence codes: IEA electronic annotation

Genes annotated directly: located in, IEA (4):
mbp.L mbp.S pllp.L pllp.S

Further genes annotated to more specific terms (2):
- ncmap.L
- ncmap.S

GO term: myelin sheath
An electrically insulating fatty layer that surrounds the axons of many neurons. It is an outgrowth of glial cells: Schwann cells supply the myelin for peripheral neurons while oligodendrocytes supply it to those of the central nervous system.
Identifier: GO:0043209
Parent terms: is a cellular anatomical structure
Child terms with annotated genes: compact myelin (2)
